Organism: Homo sapiens
Source: Gene Ontology annotations
Aspect: biological process
Evidence codes: IEA electronic annotation; IMP mutant phenotype

Genes annotated directly (3):
- FTO (FTO alpha-ketoglutarate dependent dioxygenase): involved in, IEA
- MTG1 (mitochondrial ribosome associated GTPase 1): involved in, IMP PMID:23396448
- MTG2 (mitochondrial ribosome associated GTPase 2): involved in, IMP PMID:23396448

Further genes annotated to more specific terms (6):
- TSHZ3 (teashirt zinc finger homeobox 3)
- NLGN3 (neuroligin 3)
- PHOX2B (paired like homeobox 2B)
- ATP1A2 (ATPase Na+/K+ transporting subunit alpha 2)
- NLGN2 (neuroligin 2)
- ADORA1 (adenosine A1 receptor)

GO term: regulation of respiratory system process
Any process that modulates the frequency, rate or extent of a respiratory system process, an organ system process carried out by any of the organs or tissues of the respiratory system.
Identifier: GO:0044065
Parent terms: is a regulation of respiratory gaseous exchange; is a regulation of system process
Regulates: regulates respiratory system process
Child terms with annotated genes: regulation of respiratory gaseous exchange by nervous system process (6)
